Eunuchoid habitus
Homo sapiens, DisGeNET, all sources

UMLS: C4025569
Class: Finding

Score 0.1 to 0.3 (21):
- CYP19A1 (cytochrome P450 family 19 subfamily A member 1)
- DUSP6 (dual specificity phosphatase 6)
- ESR2 (estrogen receptor 2)
- FGF8 (fibroblast growth factor 8)
- FGFR1 (fibroblast growth factor receptor 1)
- GNRH1 (gonadotropin releasing hormone 1)
- GNRHR (gonadotropin releasing hormone receptor)
- ANOS1 (anosmin 1)
- KISS1 (KiSS-1 metastasis suppressor)
- TAC3 (tachykinin precursor 3)
- TACR3 (tachykinin receptor 3)
- FGF17 (fibroblast growth factor 17)
- HS6ST1 (heparan sulfate 6-O-sulfotransferase 1)
- TUBB4A (tubulin beta 4A class IVa)
- NSMF (NMDA receptor synaptonuclear signaling and neuronal migration factor)
- CHD7 (chromodomain helicase DNA binding protein 7)
- WDR11 (WD repeat domain 11)
- PROK2 (prokineticin 2)
- SPRY4 (sprouty RTK signaling antagonist 4)
- KISS1R (KISS1 receptor)
- PROKR2 (prokineticin receptor 2)
